# isomerase

Organism: Homo sapiens
Source: Harmonizome dataset GeneRIF Biological Term Annotations
Set type: biological term
Association: gene-biological term associations from literature-supported statements describing functions of genes
Measurement: association by literature curation

Genes (94):
- ADAM17 (ADAM metallopeptidase domain 17)
- AIP (AHR interacting HSP90 co-chaperone)
- ALDOA (aldolase, fructose-bisphosphate A)
- APOBEC3G (apolipoprotein B mRNA editing enzyme catalytic subunit 3G)
- APP (amyloid beta precursor protein)
- BCL2 (BCL2 apoptosis regulator)
- BSG (basigin (Ok blood group))
- CA1 (carbonic anhydrase 1)
- CANX (calnexin)
- CDK10 (cyclin dependent kinase 10)
- CDK2 (cyclin dependent kinase 2)
- CDK5 (cyclin dependent kinase 5)
- CFTR (CF transmembrane conductance regulator)
- CRELD2 (CRELD disulfide isomerase 2)
- CRTAP (cartilage associated protein)
- EBP (EBP cholestenol delta-isomerase)
- ECH1 (enoyl-CoA hydratase 1)
- ECI1 (enoyl-CoA delta isomerase 1)
- EGLN1 (egl-9 family hypoxia inducible factor 1)
- ELAVL1 (ELAV like RNA binding protein 1)
- ERO1A (endoplasmic reticulum oxidoreductase 1 alpha)
- ERP44 (endoplasmic reticulum protein 44)
- ESR1 (estrogen receptor 1)
- F13A1 (coagulation factor XIII A chain)
- FKBP1A (FKBP prolyl isomerase 1A)
- FKBP5 (FKBP prolyl isomerase 5)
- FKBP8 (FKBP prolyl isomerase 8)
- GFPT1 (glutamine--fructose-6-phosphate transaminase 1)
- GOLGA2 (golgin A2)
- GOLGA3 (golgin A3)
- GPI (glucose-6-phosphate isomerase)
- GPX7 (glutathione peroxidase 7)
- GPX8 (glutathione peroxidase 8 (putative))
- GSTA2 (glutathione S-transferase alpha 2)
- GSTA3 (glutathione S-transferase alpha 3)
- GSTZ1 (glutathione S-transferase zeta 1)
- HFE (homeostatic iron regulator)
- HLA-DRB1 (major histocompatibility complex, class II, DR beta 1)
- HNF4A (hepatocyte nuclear factor 4 alpha)
- HNRNPD (heterogeneous nuclear ribonucleoprotein D)
- HSD3B1 (hydroxy-delta-5-steroid dehydrogenase, 3 beta- and steroid delta-isomerase 1)
- HSPA5 (heat shock protein family A (Hsp70) member 5)
- HTT (huntingtin)
- IDI1 (isopentenyl-diphosphate delta isomerase 1)
- IDI2 (isopentenyl-diphosphate delta isomerase 2)
- INS (insulin)
- ITGA2 (integrin subunit alpha 2)
- ITGAV (integrin subunit alpha V)
- ITGB1 (integrin subunit beta 1)
- ITGB3 (integrin subunit beta 3)
- ITK (IL2 inducible T cell kinase)
- JAK2 (Janus kinase 2)
- LMAN1 (lectin, mannose binding 1)
- MAPT (microtubule associated protein tau)
- MICA (MHC class I polypeptide-related sequence A)
- MPI (mannose phosphate isomerase)
- MTTP (microsomal triglyceride transfer protein)
- MYC (MYC proto-oncogene, bHLH transcription factor)
- NANOG (Nanog homeobox)
- NCF1 (neutrophil cytosolic factor 1)
- NFKB1 (nuclear factor kappa B subunit 1)
- P2RX7 (purinergic receptor P2X 7)
- P3H1 (prolyl 3-hydroxylase 1)
- P4HB (prolyl 4-hydroxylase subunit beta)
- PDIA2 (protein disulfide isomerase family A member 2)
- PDIA3 (protein disulfide isomerase family A member 3)
- PDIA5 (protein disulfide isomerase family A member 5)
- PIN1 (peptidylprolyl cis/trans isomerase, NIMA-interacting 1)
- PPIA (peptidylprolyl isomerase A)
- PPIB (peptidylprolyl isomerase B)
- PPIH (peptidylprolyl isomerase H)
- PRDX2 (peroxiredoxin 2)
- PRDX4 (peroxiredoxin 4)
- PRNP (prion protein (Kanno blood group))
- PRPF3 (pre-mRNA processing factor 3)
- RANBP2 (RAN binding protein 2)
- RGR (retinal G protein coupled receptor)
- RPE65 (retinoid isomerohydrolase RPE65)
- RTN4 (reticulon 4)
- SERPINA1 (serpin family A member 1)
- SLBP (stem-loop histone mRNA binding protein)
- SLC27A1 (solute carrier family 27 member 1)
- SOD1 (superoxide dismutase 1)
- SREBF2 (sterol regulatory element binding transcription factor 2)
- SUMF1 (sulfatase modifying factor 1)
- TALDO1 (transaldolase 1)
- TGOLN2 (trans-golgi network protein 2)
- TP53 (tumor protein p53)
- TPI1 (triosephosphate isomerase 1)
- TRPC1 (transient receptor potential cation channel subfamily C member 1)
- TRPV6 (transient receptor potential cation channel subfamily V member 6)
- TXNDC15 (thioredoxin domain containing 15)
- TXNDC5 (thioredoxin domain containing 5)
- VWF (von Willebrand factor)
